Therapeutic Target Database, discontinued target

Drugs by highest clinical status
Discontinued in Phase 3: CGP71683A (antagonist)
Discontinued in Phase 2: Velneperit (antagonist)
Discontinued in Phase 1: S-234462 (antagonist); Axovan-3 (antagonist)
Preclinical: FR-79620 (antagonist); GW-594884A (antagonist); NPY5RA-972 (antagonist)
Terminated: RWJ-49815 (antagonist)
Investigative: 2,4,4-triphenylimidazoline (inhibitor); FR-226928 (inhibitor); JCF 109 (antagonist); FMS586 (antagonist); L-152,804 (antagonist); LU-AA33810 (antagonist); FR-230481 (inhibitor); FR-73966 (inhibitor); FR-233118 (inhibitor); S-25585 (antagonist); S-19528 (antagonist); AR-129330 (inhibitor); Bis(31/31')[[Cys(31), Nva(34)]NPY(27-36)-NH(2)] (agonist)

Function: Receptor for neuropeptide Y and peptide YY. The activity of this receptor is mediated by G proteins that inhibit adenylate cyclase activity. Seems to be associated with food intake. Could be involved in feeding disorders.
Class: GPCR rhodopsin
Synonyms: Y5 receptor; Neuropeptide Y receptor Y5; Neuropeptide Y (NPY) Y(5) receptor; NPYY5; NPY5R; NPY5-R; NPY-Y5 receptor
Gene: NPY5R
Target: Neuropeptide Y receptor type 5 (NPY5R)
